Pathway: bile acid biosynthesis, neutral pathway
Species: Homo sapiens
Database: HumanCyc, ConsensusPathDB

Genes (15):
ACAA2 ACOX2 AKR1D1 AMACR BAAT CYP27A1 CYP2R1 CYP7A1 CYP8B1 HSD17B4 HSD3B7 POR SCP2 SLC27A2 SLC27A5
